microRNA: rno-miR-216b-5p
Species: Rattus norvegicus
Database: miRDB v6.0
Method: targets predicted by MirTarget, scored from 50 to 100; a score above 80 is most likely real

Predicted targets, score 80 to 90 (24):
Slc18a2, Son, Scaf8, Adk, Ppp1r14bl, Chrd, 6030498E09Rikl, Htt, Slc25a37, Ifi44, Zfp148, Dnajc19, Gad1, Pcmtd1, Dot1l, Nsg1, Klrd1, Npas2, Ppp1r2, Gpr50, Dcun1d4, Tbl1xr1, Plpp3, Rce1

Predicted targets, score 90 to 100 (9):
Tc2n, Nkapd1, Fhod3, Zbtb2, Ccl5, Uso1, Cdc14a, Stk26, Cask
